Organism: Homo sapiens
Source: miEAA, miRWalk GO mature

microRNAs (39):
hsa-let-7a-5p, hsa-let-7b-5p, hsa-miR-1-3p, hsa-miR-100-5p, hsa-miR-101-3p, hsa-miR-1229-3p, hsa-miR-124-3p, hsa-miR-125b-5p, hsa-miR-128-3p, hsa-miR-141-3p, hsa-miR-148a-3p, hsa-miR-150-5p, hsa-miR-153-3p, hsa-miR-181a-5p, hsa-miR-18a-3p, hsa-miR-192-5p, hsa-miR-197-3p, hsa-miR-21-5p, hsa-miR-215-5p, hsa-miR-26b-5p, hsa-miR-27a-3p, hsa-miR-27b-3p, hsa-miR-30c-5p, hsa-miR-30d-5p, hsa-miR-335-5p,
hsa-miR-338-3p, hsa-miR-340-3p, hsa-miR-34a-5p, hsa-miR-373-3p, hsa-miR-424-5p, hsa-miR-497-5p, hsa-miR-615-5p, hsa-miR-7-5p, hsa-miR-877-5p, hsa-miR-9-5p, hsa-miR-92a-3p, hsa-miR-93-3p, hsa-miR-93-5p, hsa-miR-99a-5p

microRNA set: GO0071902 positive regulation of protein serine threonine kinase activity
